Disease: malignant renovascular hypertension
Species: Xenopus tropicalis
Database: Alliance of Genome Resources disease annotations
Identifier: DOID:13730
Parent terms: is a malignant hypertensive renal disease; is a malignant secondary hypertension
Evidence codes: IEA electronic annotation

Associated genes (3):
- nherf1 (NHERF family PDZ scaffold protein 1): marker via orthology, IEA based on Nherf1 (Rno)
- prkg2 (protein kinase cGMP-dependent 2): marker via orthology, IEA based on Prkg2 (Rno)
- slc9a3 (solute carrier family 9 member A3): marker via orthology, IEA based on Slc9a3 (Rno)
